Organism: Mus musculus
Source: PathWhiz, Enrichment Map gene sets
Note: members projected from human orthologs

Genes (40):
- Abcc8 (ATP-binding cassette, sub-family C member 8)
- Abcc9 (ATP-binding cassette, sub-family C member 9)
- Adrb1 (adrenergic receptor, beta 1)
- Atp1a1 (ATPase, Na+/K+ transporting, alpha 1 polypeptide)
- Atp1a2 (ATPase, Na+/K+ transporting, alpha 2 polypeptide)
- Atp1a3 (ATPase, Na+/K+ transporting, alpha 3 polypeptide)
- Atp1b1 (ATPase, Na+/K+ transporting, beta 1 polypeptide)
- Atp1b2 (ATPase, Na+/K+ transporting, beta 2 polypeptide)
- Atp1b3 (ATPase, Na+/K+ transporting, beta 3 polypeptide)
- Atp2a2 (ATPase, Ca++ transporting, cardiac muscle, slow twitch 2)
- Cacna1c (calcium channel, voltage-dependent, L type, alpha 1C subunit)
- Cacna1g (calcium channel, voltage-dependent, T type, alpha 1G subunit)
- Cacna1h (calcium channel, voltage-dependent, T type, alpha 1H subunit)
- Cacna2d2 (calcium channel, voltage-dependent, alpha 2/delta subunit 2)
- Cacnb1 (calcium channel, voltage-dependent, beta 1 subunit)
- Chrm2 (cholinergic receptor, muscarinic 2, cardiac)
- Dlg1 (discs large MAGUK scaffold protein 1)
- Hcn4 (hyperpolarization-activated, cyclic nucleotide-gated K+ 4)
- Kcna5 (potassium voltage-gated channel, shaker-related subfamily, member 5)
- Kcnd3 (potassium voltage-gated channel, Shal-related family, member 3)
- Kcne1 (potassium voltage-gated channel, Isk-related subfamily, member 1)
- Kcne2 (potassium voltage-gated channel, Isk-related subfamily, gene 2)
- Kcnh2 (potassium voltage-gated channel, subfamily H (eag-related), member 2)
- Kcnj11 (potassium inwardly rectifying channel, subfamily J, member 11)
- Kcnj2 (potassium inwardly-rectifying channel, subfamily J, member 2)
- Kcnj3 (potassium inwardly-rectifying channel, subfamily J, member 3)
- Kcnj4 (potassium inwardly-rectifying channel, subfamily J, member 4)
- Kcnj5 (potassium inwardly-rectifying channel, subfamily J, member 5)
- Kcnj8 (potassium inwardly-rectifying channel, subfamily J, member 8)
- Kcnk1 (potassium channel, subfamily K, member 1)
- Kcnq1 (potassium voltage-gated channel, subfamily Q, member 1)
- Prkaca (protein kinase, cAMP dependent, catalytic, alpha)
- Prkar1a (protein kinase, cAMP dependent regulatory, type I, alpha)
- Ryr2 (ryanodine receptor 2, cardiac)
- Scn5a (sodium channel, voltage-gated, type V, alpha)
- Slc8a1 (solute carrier family 8 (sodium/calcium exchanger), member 1)
- Snta1 (syntrophin, acidic 1)
- Sntb1 (syntrophin, basic 1)
- Sntb2 (syntrophin, basic 2)
- Tpm2 (tropomyosin 2, beta)

Pathway: Isradipine Action Pathway
Identifier: PW000393
